GO term: regulation of dendrite morphogenesis
Species: Danio rerio
Database: Gene Ontology annotations
Description: Any process that modulates the frequency, rate or extent of dendrite morphogenesis.
Identifier: GO:0048814
Parent terms: is a regulation of anatomical structure morphogenesis; is a regulation of dendrite development
Regulates: regulates dendrite morphogenesis
Child terms with annotated genes: positive regulation of dendrite morphogenesis (2)
Aspect: biological process
Evidence codes: IBA biological aspect of ancestor; IGI genetic interaction; IMP mutant phenotype

Genes annotated directly (1):
- ulk2 (unc-51 like autophagy activating kinase 2): acts upstream of or within, IGI with ZFIN:ZDB-GENO-110826-4, ZFIN:ZDB-MRPHLNO-110825-3 PMID:21734278; IMP PMID:21734278

Genes annotated directly: involved in, IBA (5):
efhc2 lzts1 hecw2b kndc1 hecw1b

Further genes annotated to more specific terms (2):
obsl1b, caprin2
